Gene set: Early Onset Periodontitis
Species: Homo sapiens
Database: Harmonizome dataset DisGeNET Gene-Disease Associations
Description: disease cluster belonging to disease group immune (Genetic Association Database)
Link: https://www.disgenet.org/browser/0/1/0/C0399447
Set type: disease
Association: gene-disease associations curated from genetic association studies
Measurement: genetic association by data aggregation from genome-wide association and other genetic association studies

Genes (21):
- HLA-DQB1 (major histocompatibility complex, class II, DQ beta 1)
- IL1A (interleukin 1 alpha)
- IL1B (interleukin 1 beta)
- IL10 (interleukin 10)
- ITGB2 (integrin subunit beta 2)
- IFNG (interferon gamma)
- ITGAM (integrin subunit alpha M)
- CTSC (cathepsin C)
- HLA-DQA1 (major histocompatibility complex, class II, DQ alpha 1)
- TNF (tumor necrosis factor)
- RBM45 (RNA binding motif protein 45)
- ITGAL (integrin subunit alpha L)
- HLA-DRB1 (major histocompatibility complex, class II, DR beta 1)
- FCGR3A (Fc gamma receptor IIIa)
- IL4 (interleukin 4)
- GC (GC vitamin D binding protein)
- FCGR3B (Fc gamma receptor IIIb)
- IL2 (interleukin 2)
- SFXN1 (sideroflexin 1)
- VDR (vitamin D receptor)
- IL1RN (interleukin 1 receptor antagonist)
